GO term: rDNA heterochromatin
Species: Sus scrofa
Database: Gene Ontology annotations
Description: A region of heterochromatin located at the rDNA repeats in a chromosome.
Identifier: GO:0033553
Synonyms: ribosomal DNA heterochromatin
Parent terms: is a heterochromatin
Aspect: cellular component
Evidence codes: IEA electronic annotation

Genes annotated directly (2):
- NOP53 (NOP53 ribosome biogenesis factor): colocalizes with, IEA
- RRP8 (ribosomal RNA processing 8): located in, IEA
